# PYOVERDINE-CHROMOPHORE

Organism: Homo sapiens
Source: DSigDB
Evidence: text mining of abstracts

Genes named with it (3):
- EDNRA (endothelin receptor type A): PMID 23154974, 23569238, 22942357, 24459829, 22053004, 20370820
- PI3 (peptidase inhibitor 3): PMID 22261733, 20932308, 20932308, 20932308, 20932308
- PRDX2 (peroxiredoxin 2): PMID 19787431, 23832143, 21193347, 23443998, 23009327, 20737137
